Relations of Homo sapiens SPAG5 in curated interaction databases, through Pathway Commons

SPAG5 interacts with ABI2 (BioGRID) [PMID 33961781]; ACBD5 (BioGRID) [PMID 34079125]; ADAM15 (IntAct) [PMID 10531379]; AGPS (BioGRID) [PMID 34079125]; AGR2 (BioGRID) [PMID 30575818]; AIRIM (IntAct/BioGRID) [PMID 25416956]; AKAP9 (DIP) [PMID 26297806]; AMOT (BioGRID) [PMID 34079125]; AMOTL2 (IntAct/BioGRID) [PMID 25416956]; ANAPC2 (BioGRID) [PMID 34079125]; ANKRD30A (BioGRID) [PMID 33961781]; ANLN (BioGRID) [PMID 31586073]; ARNT2 (IntAct/BioGRID) [PMID 24722188]; ATN1 (IntAct/BioGRID) [PMID 16713569]; AURKA (IntAct/DIP) [PMID 18361916]; AURKB (BioGRID) [PMID 32738097]; BARD1 (IntAct/BioGRID) [PMID 25416956]; BFSP1 (BioGRID) [PMID 33961781]; BFSP2 (IntAct/BioGRID) [PMID 28514442, 33961781]; BORCS6 (IntAct/BioGRID) [PMID 26186194, 28514442, 33961781, 34079125]; BRCA1 (BioGRID) [PMID 34591612]; CCDC14 (DIP/BioGRID) [PMID 24613305, 26297806]; CCDC144BP (BioGRID) [PMID 33961781]; CCDC22 (IntAct/BioGRID) [PMID 28514442, 33961781]; CCDC33 (BioGRID) [PMID 25416956].
SPAG5 interacts with CCDC89 (IntAct/BioGRID) [PMID 28514442, 33961781]; CCHCR1 (IntAct/DIP/BioGRID) [PMID 25416956, 26297806, 29892012, 32296183]; CCNF (BioGRID) [PMID 36114006]; CDC20B (IntAct/BioGRID) [PMID 25416956]; CDK1 (BioGRID) [PMID 11549262]; CDK5RAP2 (IntAct/DIP) [PMID 26297806]; CEBPD (IntAct/DIP/BioGRID) [PMID 20805509]; CENPH (IntAct/BioGRID) [PMID 32296183]; CEP131 (DIP) [PMID 26297806]; CEP152 (DIP) [PMID 26297806]; CEP170 (IntAct/DIP/BioGRID) [PMID 26186194, 26297806, 26638075, 28514442]; CEP170P1 (BioGRID) [PMID 33961781]; CEP44 (IntAct/BioGRID) [PMID 26638075]; CEP72 (IntAct/DIP) [PMID 26297806]; CFAP184 (BioGRID) [PMID 33961781]; CHCHD3 (IntAct/BioGRID) [PMID 25416956]; CLASP1 (IntAct) [PMID 20852589]; CLUH (BioGRID) [PMID 33961781, 35012549]; COG6 (IntAct/BioGRID) [PMID 28514442, 33961781]; COPS7B (IntAct/BioGRID) [PMID 28514442, 33961781]; CUL3 (BioGRID) [PMID 35563538]; DCLRE1B (BioGRID) [PMID 19197158]; DCTN1 (IntAct/BioGRID) [PMID 26638075, 34079125]; DCTN2 (BioGRID) [PMID 34079125]; DCX (IntAct/BioGRID) [PMID 25416956].
SPAG5 interacts with DEUP1 (IntAct/BioGRID) [PMID 24613305, 26186194, 28514442, 33961781]; DISC1 (IntAct/BioGRID) [PMID 31413325, 33961781]; DST (IntAct) [PMID 26496610]; DTNBP1 (IntAct/BioGRID) [PMID 26186194, 28514442]; DUSP16 (BioGRID) [PMID 33961781]; DYNLL1 (IntAct/BioGRID) [PMID 20360068, 26496610, 33961781, 35271311]; DYNLL2 (BioGRID) [PMID 33961781, 35271311]; EFTUD2 (BioGRID) [PMID 28515276]; EIF4E2 (IntAct/BioGRID) [PMID 25416956]; EMILIN1 (IntAct/BioGRID) [PMID 28514442, 33961781]; ENKD1 (IntAct/BioGRID) [PMID 21516116]; EP300 (BioGRID) [PMID 33742100]; FAM234B (IntAct/BioGRID) [PMID 28514442, 33961781]; FANCD2 (DIP) [PMID 20805509]; FBXO28 (IntAct/BioGRID) [PMID 25416956]; FMR1 (IntAct/BioGRID) [PMID 24722188]; FSD2 (BioGRID) [PMID 33961781]; G3BP1 (IntAct) [PMID 23953116]; GEM (IntAct/BioGRID) [PMID 32296183]; GOLGA8DP (IntAct) [PMID 25416956]; GOLGA8EP (BioGRID) [PMID 25416956]; GOLGA8F (IntAct/BioGRID) [PMID 25416956]; GOLGA8G (IntAct) [PMID 25416956]; GSK3A (BioGRID) [PMID 36779422]; GSK3B (IntAct/BioGRID) [PMID 29568061, 36779422].
SPAG5 interacts with HAUS1 (IntAct/BioGRID) [PMID 25416956]; HDAC1 (BioGRID) [PMID 34709266]; HECW2 (BioGRID) [PMID 24163370]; HOOK3 (BioGRID) [PMID 28718761]; IFT20 (BioGRID) [PMID 33961781]; IFT57 (IntAct/BioGRID) [PMID 26186194, 28514442, 33961781]; IGFN1 (IntAct/BioGRID) [PMID 32296183]; IPO4 (DIP) [PMID 20805509]; IQCE (IntAct/BioGRID) [PMID 24722188]; KANSL1 (IntAct/BioGRID) [PMID 25416956]; KATNAL2 (IntAct) [PMID 26929214]; KDM1A (BioGRID) [PMID 34709266]; KIAA0753 (DIP/BioGRID) [PMID 24613305, 26297806]; KIF14 (BioGRID) [PMID 31586073]; KNSTRN (BioGRID) [PMID 33961781]; KRT18 (BioGRID) [PMID 34079125]; KRT19 (BioGRID) [PMID 34079125]; KRT222 (BioGRID) [PMID 33961781]; KRT23 (BioGRID) [PMID 33961781]; KRT27 (BioGRID) [PMID 33961781]; KRT3 (IntAct/BioGRID) [PMID 32296183]; KRT37 (BioGRID) [PMID 33961781]; KRT38 (BioGRID) [PMID 33961781]; KRT75 (IntAct/BioGRID) [PMID 32296183]; KRT8 (BioGRID) [PMID 34079125].
SPAG5 interacts with KXD1 (BioGRID) [PMID 33961781]; LGALS14 (IntAct/BioGRID) [PMID 25416956, 32296183]; LINGO1 (IntAct/BioGRID) [PMID 25416956]; LMBR1L (BioGRID) [PMID 31073040]; LURAP1 (BioGRID) [PMID 33961781]; MAP4 (BioGRID) [PMID 35271311]; MAPRE1 (IntAct/BioGRID) [PMID 26496610, 29162697, 34079125, 35271311]; MAPRE3 (BioGRID) [PMID 34079125]; MAPT (IntAct) [PMID 26269332]; MAX (BIND) [PMID 12808131]; MED1 (IntAct/BioGRID) [PMID 27173435]; MED21 (IntAct/BioGRID) [PMID 28514442, 33961781]; MED4 (IntAct/BioGRID) [PMID 25281560]; MID1 (BioGRID) [PMID 26748699]; MID2 (BioGRID) [PMID 26748699]; MOSPD2 (IntAct) [PMID 29858488]; MRFAP1L1 (BioGRID) [PMID 33961781]; MYC (BIND) [PMID 12808131]; MYCBP (BioGRID) [PMID 33961781]; NAA40 (BioGRID) [PMID 33916271]; NDC80 (BioGRID) [PMID 34079125]; NEBL (IntAct/BioGRID) [PMID 32296183]; NEDD9 (IntAct) [PMID 20360068]; NEURL4 (IntAct/BioGRID) [PMID 27173435]; NIN (BioGRID) [PMID 28718761].
SPAG5 interacts with NINL (BioGRID) [PMID 28718761]; NLGN3 (IntAct/BioGRID) [PMID 25464930]; ODAD1 (BioGRID) [PMID 33961781]; OFD1 (IntAct/BioGRID) [PMID 26638075]; OGA (IntAct) [PMID 16169070]; ORC6 (IntAct/BioGRID) [PMID 25416956, 31515488]; OSBP (BioGRID) [PMID 35271311]; OSBPL8 (IntAct) [PMID 24424245]; P2RY6 (IntAct/BioGRID) [PMID 30833792]; PCM1 (IntAct/DIP/BioGRID) [PMID 26297806, 34079125]; PCNT (DIP) [PMID 26297806]; PEX14 (BioGRID) [PMID 34079125]; PFN1 (BioGRID) [PMID 34079125]; PHF21A (BioGRID) [PMID 34709266]; PHLPP1 (BioGRID) [PMID 33397691]; PIBF1 (DIP) [PMID 26297806]; PIMREG (IntAct/BioGRID) [PMID 26871637]; PKN1 (IntAct/BioGRID) [PMID 32296183]; PLK1 (IntAct/BioGRID) [PMID 25659891, 26291670, 27173435]; PLK4 (IntAct/BioGRID) [PMID 32296183]; POLR2L (IntAct/BioGRID) [PMID 25416956]; POM121 (IntAct/BioGRID) [PMID 32296183]; POM121C (BioGRID) [PMID 32296183]; PPP1CC (BioGRID) [PMID 30344098]; PSMD14 (BioGRID) [PMID 30745168].
SPAG5 interacts with RABEP2 (BioGRID) [PMID 33961781]; RBM41 (IntAct/BioGRID) [PMID 25416956]; REST (BioGRID) [PMID 27976729]; RET (BioGRID) [PMID 34079125]; RHPN1 (IntAct/BioGRID) [PMID 28514442, 33961781]; RIC8A (IntAct/BioGRID) [PMID 28514442]; RINT1 (IntAct/BioGRID) [PMID 28514442, 33961781]; RPGRIP1L (IntAct/BioGRID) [PMID 26638075]; RPTOR (IntAct) [PMID 23953116]; SASS6 (BioGRID) [PMID 34079125]; SEPTIN10 (BioGRID) [PMID 34079125]; SH2D4A (IntAct/BioGRID) [PMID 25416956]; SHANK3 (IntAct/BioGRID) [PMID 21653829]; SLC9C1 (IntAct/BioGRID) [PMID 27173435]; SMARCA2 (IntAct/BioGRID) [PMID 21653829]; SMARCE1 (IntAct/BioGRID) [PMID 25416956]; SNAP47 (IntAct/BioGRID) [PMID 25416956]; SNAPIN (IntAct/BioGRID) [PMID 16169070]; SPAG5-AS1 (BioGRID) [PMID 31957155]; SPICE1 (IntAct/BioGRID) [PMID 26638075]; SRGAP3 (IntAct/BioGRID) [PMID 26186194, 28514442, 33961781]; SYCE1 (BioGRID) [PMID 33961781]; SYCE3 (IntAct/BioGRID) [PMID 28514442, 33961781]; SYNE3 (BioGRID) [PMID 34079125]; TAF1 (BIND) [PMID 12808131].
SPAG5 interacts with TGOLN2 (BioGRID) [PMID 35696571]; TIPARP (BioGRID) [PMID 35439318]; TNRC6B (BioGRID) [PMID 29395067]; TRIM26 (DIP) [PMID 20805509]; TRIM36 (BioGRID) [PMID 34079125]; TRIM67 (BioGRID) [PMID 36215168]; TSC1 (IntAct/BioGRID) [PMID 21653829]; TSHZ3 (IntAct/BioGRID) [PMID 25416956]; TSKS (IntAct/BioGRID) [PMID 28514442, 33961781]; TSPYL1 (IntAct/BioGRID) [PMID 28514442, 33961781]; TTC23 (IntAct/BioGRID) [PMID 25416956]; TUBA3C (IntAct/BioGRID) [PMID 27173435]; TUBA3D (IntAct) [PMID 27173435]; TUBB4B (BioGRID) [PMID 35271311]; UBR5 (DIP) [PMID 20805509]; UNC93B1 (IntAct/BioGRID) [PMID 30833792]; USP14 (BioGRID) [PMID 31957155]; VASP (BioGRID) [PMID 34079125]; VIRMA (BioGRID) [PMID 29507755]; WHAMMP3 (BioGRID) [PMID 33961781]; XPO1 (DIP) [PMID 20805509]; YWHAZ (BioGRID) [PMID 35271311]; ZC2HC1C (IntAct/BioGRID) [PMID 25416956]; ZFC3H1 (IntAct/BioGRID) [PMID 25416956]; ZFYVE26 (IntAct/BioGRID) [PMID 21516116].
SPAG5 interacts with ZGPAT (IntAct/BioGRID) [PMID 21516116]; ZMAT2 (IntAct/BioGRID) [PMID 25416956]; ZNF385C (IntAct/BioGRID) [PMID 21516116]; ZNF572 (IntAct/BioGRID) [PMID 32296183]; ZNF688 (BioGRID) [PMID 26871637]; ZNF785 (BioGRID) [PMID 26871637]; ZYX (BioGRID) [PMID 34079125].
SPAG5 is in a complex with DYNLL1 (CORUM) [PMID 21402792]; KNSTRN (CORUM) [PMID 21402792]; PLK1 (CORUM) [PMID 21402792]; SGO2 (CORUM) [PMID 21402792].